Organism: Xenopus laevis
Source: Gene Ontology annotations
Aspect: biological process
Evidence codes: IEA electronic annotation; ISS sequence or structural similarity

Genes annotated directly (1):
- srd5a3.S (steroid 5 alpha-reductase 3 S homeolog): acts upstream of or within, IEA; ISS

Genes annotated directly: acts upstream of or within, IEA (9):
nus1.L, dpm1.S, nus1.S, dhdds.S, dhdds.L, srd5a3.L, dpm2.L, dpm1.L, dpm2.S

GO term: dolichyl monophosphate biosynthetic process
The chemical reactions and pathways resulting in the formation of dolichyl monophosphate, a phosphorylated dolichol derivative.
Identifier: GO:0043048
Synonyms: dolichyl monophosphate anabolism; dolichyl monophosphate biosynthesis; dolichyl monophosphate formation; dolichyl monophosphate synthesis
Parent terms: is a phospholipid biosynthetic process
